Organism: Homo sapiens
Source: Enrichr library Rummagene signatures
Set type: gene sets mined from supplementary tables of open-access papers
Resource: https://rummagene.com/

Labelled up (23):
- TMEM156 (transmembrane protein 156)
- CTHRC1 (collagen triple helix repeat containing 1)
- FGR (FGR proto-oncogene, Src family tyrosine kinase)
- GEM (GTP binding protein overexpressed in skeletal muscle)
- HBA2 (hemoglobin subunit alpha 2)
- COL6A2 (collagen type VI alpha 2 chain)
- TNC (tenascin C)
- PDGFRB (platelet derived growth factor receptor beta)
- FXYD3 (FXYD domain containing ion transport regulator 3)
- SESN2 (sestrin 2)
- PLAU (plasminogen activator, urokinase)
- FOS (Fos proto-oncogene, AP-1 transcription factor subunit)
- THY1 (Thy-1 cell surface antigen)
- HBA1 (hemoglobin subunit alpha 1)
- COL6A1 (collagen type VI alpha 1 chain)
- PDGFA (platelet derived growth factor subunit A)
- EGR1 (early growth response 1)
- KRT17 (keratin 17)
- MMP9 (matrix metallopeptidase 9)
- CTSK (cathepsin K)
- RAB3B (RAB3B, member RAS oncogene family)
- CA12 (carbonic anhydrase 12)
- CCL2 (C-C motif chemokine ligand 2)

Gene list: PMC10012538-12967 2023 4033 MOESM10 ESM.xlsx-Table S2-Carcinoma Associated Fibroblast Up Signatures N 24 GSEA MISHRA CARCINOMA ASSOCIATED FIBROBLAST UP
Study: PMC10012538
